Gene list: Dll
Species: Drosophila melanogaster
Database: FlyEnrichr library GO Biological Process 2018
Set type: genes annotated to a Gene Ontology biological process

Genes (19):
hth, pcm, Ras85D, wg, mthl1, tkv, kis, CG43658, PDZ-GEF, psq, mew, RasGAP1, tsh, Cyp18a1, fw, ft, ptc, Cbl, l(3)psg2
